GO term: MBF transcription complex
Species: Saccharomyces cerevisiae S288C
Database: Gene Ontology annotations
Description: A protein complex that binds to the Mlu1 cell cycle box (MCB) promoter element, consensus sequence ACGCGN, and is involved in regulation of transcription during the G1/S transition of the cell cycle. In Saccharomyces, the complex contains a heterodimer of the DNA binding protein Mbp1p and the activator Swi6p, and is associated with additional proteins known as Nrm1p, Msa1p, and Msa2p; in Schizosaccharomyces the complex contains Res1p, Res2p, and Cdc10p.
Identifier: GO:0030907
Synonyms: DSC1 transcription factor complex; MBF; Mlu1-box binding factor
Parent terms: is a RNA polymerase II transcription regulator complex
Aspect: cellular component
Evidence codes: IBA biological aspect of ancestor; IDA direct assay; IEA electronic annotation; NAS non-traceable author statement

Genes annotated directly (7):
- MBP1 (transcription factor MBP1): part of, IDA PMID:8372350; NAS PMID:8372350; IBA; IEA
- NRM1 (Nrm1p): part of, IDA PMID:16916637
- STB1 (Stb1p): part of, IDA PMID:18794370
- SWI4 (SBF complex DNA-binding subunit SWI4): part of, IBA
- SWI6 (transcriptional regulator SWI6): part of, IDA PMID:8372350; NAS PMID:8372350; IBA
- XBP1 (Xbp1p): part of, IBA
- YAR1 (Yar1p): part of, IBA
